# CKLF

Organism: Homo sapiens
Source: Harmonizome dataset Pathway Commons Protein-Protein Interactions
Set type: interacting protein
Association: protein-protein associations from low-throughput or high-throughput protein-protein interaction data
Measurement: association by data aggregation

chemokine-like factor. The product of this gene is a cytokine. Cytokines are small proteins that have an essential role in the immune and inflammatory responses. This gene is one of several chemokine-like factor genes located in a cluster on chromosome 16. The protein encoded by this gene is a potent chemoattractant for neutrophils, monocytes and lymphocytes. It also can stimulate the proliferation of skeletal muscle cells. This protein may play important roles in inflammation and in the regeneration of skeletal muscle. Alternatively spliced transcript variants encoding different isoforms have been identified. Naturally occurring read-through transcription occurs between this locus and the neighboring locus CMTM1 (CKLF-like MARVEL transmembrane domain containing 1).[provided by RefSeq, Feb 2011] (NCBI Entrez Gene Database, 51192)

Genes (4):
E2F1, UBC, TAF1, NRF1

Link: http://www.ncbi.nlm.nih.gov/gene/51192
